SYT3 (Homo sapiens): relations recorded in MSigDB transcription factor motif sets

SYT3 has its expression controlled by ARNT; MAX; MAZ; MYC; NR1H3; PTF1A; TCF3; XBP1; ZEB1.